# methionine adenosyltransferase activity

Organism: Xenopus tropicalis
Source: Gene Ontology annotations
Aspect: molecular function
Evidence codes: IBA biological aspect of ancestor; IEA electronic annotation

Catalysis of the reaction: ATP + L-methionine + H2O = phosphate + diphosphate + S-adenosyl-L-methionine.

Genes annotated directly (2):
- mat1a (methionine adenosyltransferase I, alpha): enables, IEA; IBA
- mat2a (methionine adenosyltransferase II, alpha): enables, IEA; IBA

Identifier: GO:0004478
Parent terms: is a transferase activity, transferring alkyl or aryl (other than methyl) groups
